Gene list: SLC11A2
Species: Homo sapiens
Database: Harmonizome dataset Pathway Commons Protein-Protein Interactions
Description: solute carrier family 11 (proton-coupled divalent metal ion transporter), member 2. This gene encodes a member of the solute carrier family 11 protein family. The product of this gene transports divalent metals and is involved in iron absorption. Mutations in this gene are associated with hypochromic microcytic anemia with iron overload. A related solute carrier family 11 protein gene is located on chromosome 2. Multiple transcript variants encoding different isoforms have been found for this gene.[provided by RefSeq, Apr 2010] (NCBI Entrez Gene Database, 4891)
Link: http://www.ncbi.nlm.nih.gov/gene/4891
Set type: interacting protein
Association: protein-protein associations from low-throughput or high-throughput protein-protein interaction data
Measurement: association by data aggregation

Genes (51):
ABCC4 ADGRL4 ATP1B3 ATP6V0A2 BSG CD40 CD47 CD59 CD63 CLDND1 EMP1 EMP3 FAP GLMP HGSNAT ICAM2 IL13RA2 LAMP1 LAMP2 LNPEP MPZL1 MPZL2 NDFIP1 NDFIP2 NEDD4
NEDD4L NPC1 NPTN PACC1 PLPP2 PRKN PRNP PTPRJ RPS27A SCARB2 SLC12A2 SLC15A4 SLC29A1 SLC36A4 SLC3A2 SLC43A3 SLC46A1 SLC7A1 SLC9A7 SLCO3A1 SPPL2A SYPL1 TMEM181 TMEM87A TSPAN3
UBC
